Organism: Macaca mulatta
Source: Gene Ontology annotations
Aspect: biological process
Evidence codes: IBA biological aspect of ancestor; IEA electronic annotation

Genes annotated directly (1):
- WFDC1 (WAP four-disulfide core domain 1): involved in, IBA

Genes annotated directly: involved in, IEA (22):
- BAP1 (BRCA1 associated deubiquitinase 1)
- BMPR2 (bone morphogenetic protein receptor type 2)
- CDK11 (cyclin dependent kinase 11)
- DCUN1D5 (defective in cullin neddylation 1 domain containing 5)
- IGFBP7
- IGFBPL1
- ING4
- ING5
- JADE1 (jade family PHD finger 1)
- KAT7 (lysine acetyltransferase 7)
- KAZALD1 (Kazal type serine peptidase inhibitor domain 1)
- KIF14 (kinesin family member 14)
- LAMTOR2 (late endosomal/lysosomal adaptor, MAPK and MTOR activator 2)
- MAD2L2 (mitotic arrest deficient 2 like 2)
- MEAF6 (MYST/Esa1 associated factor 6)
- MTOR (mechanistic target of rapamycin kinase)
- NUBP1 (NUBP iron-sulfur cluster assembly factor 1, cytosolic)
- RPTOR (regulatory associated protein of MTOR complex 1)
- STK11 (serine/threonine kinase 11)
- TGFB1
- TNC (tenascin C)
- URI1 (URI1 prefoldin like chaperone)

Further genes annotated to more specific terms (167):
ABL1, ACVR1B, ACVRL1, ADAM10, ADAM15, ADAM17, AKT1, ARMC12, BCL6, BDNF, BMP10, BRAT1, BRCA1, BST2, CCAR2, CCDC85B, CCN3, CDC42, CDH2, CDHR2, CDKN1A, CDKN1B, CDKN2AIP, CDKN2C, CDKN2D,
CEP43, CGREF1, CGRRF1, CPNE5, CPNE6, CPNE9, CRLF3, CXCL16, CYP27B1, DACT3, DCBLD2, DCSTAMP, DCUN1D3, DDX3X, DDX49, DERL2, DIP2B, DNAJB2, DSCAM, EDN1, EGFR, EIF4G1, EIF4G2, ENPP1, EPHA7,
ERBB2, EXOSC2, EXOSC4, EXOSC9, FBP1, FHL1, FRZB, GDF2, GJA1, GNG4, GOLGA4, HDGFL2, HNF4A, HPN, HRG, HYAL1, HYAL2, IGF1, INHBA, INO80, IP6K2, ISLR, ISLR2, ITSN2, JUP,
KIF26A, LATS2, LGI1, LOC720054, MAP2, MAP3K13, MEGF8, MINAR1, MMP14, MSX1, MT3, MUL1, MYL2, NAIF1, NCBP1, NEDD4L, NME6, OSGIN1, OSGIN2, OSTN, PHB1, PLAA, PLXNA3, PLXNA4, PML,
POU4F2, PPP1R9B, PPT1, PRKN, PSMD10, PSRC1, PTPRJ, PTPRS, RACK1, RASAL1, RB1, RBBP7, RERG, RIMS1, RIMS2, RTN4, RTN4R, SDCBP, SEMA3A, SEMA3G, SEMA4D, SEMA7A, SESN1, SESN2, SFN,
SFRP1, SFRP2, SH3BP4, SLC44A4, SLIT2, SLIT3, SMAD3, SMAD4, SMAD7, SMARCA2, SMARCA4, SMURF1, SOX17, SPHK1, SPHK2, ST7L, STK3, SUPV3L1, SYT1, SYT17, SYT2, SYT3, SYT4, TAF9B, TCHP,
TEAD1, TGFB2, TGFBR1, TLR9, TP53, TRIM32, TRPV2, TSPYL2, ULK1, ULK2, UNC13A, VEGFA, VIM, WT1, YAP1, ZFYVE27, ZNF639

GO term: regulation of cell growth
Any process that modulates the frequency, rate, extent or direction of cell growth.
Identifier: GO:0001558
Parent terms: is a regulation of growth; is a regulation of cellular component organization
Regulates: regulates cell growth
Child terms with annotated genes: regulation of cell growth by extracellular stimulus (1); positive regulation of cell growth (81); negative regulation of cell growth (92); regulation of cell growth involved in cardiac muscle cell development (2); regulation of extent of cell growth (32); regulation of chondrocyte hypertrophy (1); regulation of dendrite extension (19)
